caudal vein plexus
Danio rerio, FishEnrichr library Phenotype GeneRIF

Set type: genes linked to the term through PubMed papers that mention both

Genes (9):
- ccn2a (cellular communication network factor 2a)
- dre-mir-26a-1 (microRNA 26a-1)
- egfl7 (EGF like domain multiple 7)
- ftr82 (finTRIM family, member 82)
- nr2f1a (nuclear receptor subfamily 2, group F, member 1a)
- pank2 (pantothenate kinase 2)
- prdx1 (peroxiredoxin 1)
- tafazzin (tafazzin, phospholipid-lysophospholipid transacylase)
- yap1 (Yes1 associated transcriptional regulator)
